Organism: Homo sapiens
Source: ChEA3 tissue library, heart
Content: genes co-expressed with the factor in samples of this tissue

Co-expressed genes (300):
TTC39A, RAI2, GABARAPL1, COQ9, EHHADH, VWA7, ZBED1, DCUN1D2, RAP1GAP2, PTPN3, AKTIP, MLYCD, ARIH2, JAG2, MRPL35, MIPEP, CPT2, CALM1, SLC25A34, RPS2P32, ERVMER34-1, ATP6V0E2, GPR137B, ANO1, PTGDR2,
SYNM, SNAPC5, OPLAH, CCM2L, IDS, NUDT7, SYNJ2BP, MAN2A2, ASB15, ACAA1, FAM151A, GRIP2, MYOM3, CYP4F12, FBXO31, MPEG1, CD38, COQ10A, MTLN, SIRPB2, FBXO27, ANO5, RCC1L, ARK2N, CHN2,
SLC2A4, MRPS9, OAS1, MRPS2, DEXI, CERS6, ZNF536, KCNJ4, FOXN3, PGAP4, AC097374.2, METTL21EP, UGT2B4, CD33, CTXND1, NT5DC1, PRKG1, ABHD11, PPP3CC, DHRS4, TUBA8, COX20, GBGT1, STN1, CPN2,
LGALS9, CRADD, NDRG2, GPS2, FHOD3, KIAA1614, SRGAP3, PSMD7, RP11-504P24.3, VPS51, CARINH, MRPL46, C6orf47, GDE1, SLC38A3, RGS5, ZNF710, CHL1, CCNQ, EOLA1, SPAAR, AK1, PGAP2, NDUFV2P1, NUDT3,
RHOBTB2, IQSEC3, NANOS1, SLC25A18, IGSF5, PDE4DIP, PSMB9, IGHG2, VIPR2, KIAA0040, ADAP2, CBY1, LMLN, RBFA, PGAM2, WDTC1, GPR132, ZNF174, TGFBR3L, PINK1, ABO, NINJ2, HSPA12A, ATOSA, IGKC,
POLDIP2, KLRK1, VPS52, FCGR2B, RP13-512J5.1, COBL, MOSMO, YPEL3, VXN, LAP3, TMEM139, CCDC32, KCNJ8, SSPN, ZNF32, METTL17, TIRAP, RITA1, OSGEPL1, SIGLEC16, RP11-96A1.4, BEAN1, RP11-236F9.2, VWF, SIGLEC9,
SPNS3, PRKRA, KCNIP2, STEAP3, ZNF415, APBB1IP, MRPS31, LRRC37A6P, HNRNPCP7, VSTM4, TLR2, SVIL2P, ZNF629, JAKMIP3, ADIRF, MT1X, RP11-568K15.1, NSFL1C, THTPA, CACNA2D3, HMCN2, CSPG4P13, BPHL, RP11-574E24.3, ADH1C,
RP11-231P20.5, VWFP1, SIGLEC11, TRAF3IP3, FGF14, VN1R2, AKAP13, NUDT14, EEF1D, RAB28P5, DET1, LRP4, CTNNBIP1, SENP8, RP11-96C23.11, ABCB4, BLNK, AAMDC, PDPK1, CCRL2, KRT8P12, MOCS1, LRRC77P, GUCY2C, CTD-3088G3.8,
EIF4ENIF1, C1QTNF9, RP11-381O7.3, MROH1, NEURL4, NXPE3, CIBAR1, RP3-461F17.3, SEC16B, TICAM2, LILRB5, MRPL36, MDP1, NCKAP1L, OR7E47P, FBXO25, PDPR, PRR34, RP11-111F5.5, NAA60, ZCCHC17, IFNAR2, IGLC1, TMEM265, BRMS1L,
RP11-104G3.2, SMIM8, PIK3R6, MRAP, CD48, LILRA6, RP11-231C14.6, TCP10L, IL2RA, LRTM3, RIPOR1, CRP, AGAP2, SULT1A4, MALL, CLCN6, KCNE3, SHISA6, PVRIG, CTD-2554C21.2, KIZ, DGAT2, TEKT4, EEF1DP3, IGHG4,
SCN3A, ZSWIM9, FER1L6, ITGA9, FAM174B, BAHD1, EMG1, ZFP92, ANKRD20A8P, ZRANB1, INTS12, SYP, NRN1L, RCAN3, PHKA2, MMAA, TTC36, MED11, PHB1, RNASE4, FTCDNL1, SLC44A3-AS1, KCNQ1, ILK, CHTOP,
AP4B1, ZNF883, HSD17B3, BBS12, REP15, MANEAL, MSH5-SAPCD1, KCNN3, PLA2G4F, PCTP, BEND3P1, RPL23AP1, SETD9, AC004980.9, GPR146, CELF6, ABCB1, IK, TSLP, C14orf180, TUBA4A, RP11-949J7.8, RP11-106M3.2, ZC3HC1, SCN1A

Transcription factor: IRF6 (interferon regulatory factor 6)
